# syndactyly type 5

Organism: Rattus norvegicus
Source: Alliance of Genome Resources disease annotations
Evidence codes: IEA electronic annotation

A syndactyly characterized by postaxial syndactyly of the hands and feet associated with metacarpal and metatarsal fusion typically affecting the 4th and 5th or the 3rd and 4th digits that has material basis in heterozygous mutation in the HOXD13 gene on chromosome 2q31.1.

Associated genes (1):
- Hoxd13 (homeo box D13): implicated via orthology, IEA based on HOXD13 (Hsa)

Identifier: DOID:0111819
Synonyms: SDTY5; syndactyly type V; syndactyly with associated metacarpal and metatarsal fusion; syndactyly with metacarpal and metatarsal fusion
Parent terms: is a autosomal dominant disease; is a syndactyly
